GO term: peroxisome
Species: Macaca mulatta
Database: Gene Ontology annotations
Description: A small organelle enclosed by a single membrane, and found in most eukaryotic cells. Contains peroxidases and other enzymes involved in a variety of metabolic processes including free radical detoxification, lipid catabolism and biosynthesis, and hydrogen peroxide metabolism.
Identifier: GO:0005777
Parent terms: is a microbody
Child terms with annotated genes: peroxisomal membrane (43); peroxisomal matrix (27)
Aspect: cellular component
Evidence codes: IBA biological aspect of ancestor; IEA electronic annotation; ISS sequence or structural similarity

Genes annotated directly (2):
- MYO5A (myosin VA): colocalizes with, IEA
- NUDT7 (nudix hydrolase 7): is active in, IBA | located in, IEA; ISS

Genes annotated directly: located in, IEA (62):
- ABCD1 (ATP binding cassette subfamily D member 1)
- ABCD2 (ATP binding cassette subfamily D member 2)
- ABCD3 (ATP binding cassette subfamily D member 3)
- ABCD4 (ATP binding cassette subfamily D member 4)
- ACAD11 (acyl-CoA dehydrogenase family member 11)
- ACOT8 (acyl-CoA thioesterase 8)
- DCAF8 (DDB1 and CUL4 associated factor 8)
- DDO (D-aspartate oxidase)
- DECR2 (2,4-dienoyl-CoA reductase 2)
- DEPP1 (DEPP autophagy regulator 1)
- DNM1L (dynamin 1 like)
- ECH1 (enoyl-CoA hydratase 1)
- ECI2 (enoyl-CoA delta isomerase 2)
- FAR1 (fatty acyl-CoA reductase 1)
- FAR2 (fatty acyl-CoA reductase 2)
- FIS1 (fission, mitochondrial 1)
- GNPAT (glyceronephosphate O-acyltransferase)
- HAO2 (hydroxyacid oxidase 2)
- HMGCL (3-hydroxy-3-methylglutaryl-CoA lyase)
- HNRNPL (heterogeneous nuclear ribonucleoprotein L)
- HSDL2 (hydroxysteroid dehydrogenase like 2)
- IDE (insulin degrading enzyme)
- IDH2 (isocitrate dehydrogenase (NADP(+)) 2)
- KCNIP4 (potassium voltage-gated channel interacting protein 4)
- LOC698724 (2-iminobutanoate/2-iminopropanoate deaminase)
- MARF1 (meiosis regulator and mRNA stability factor 1)
- MAVS (mitochondrial antiviral signaling protein)
- MTARC1 (mitochondrial amidoxime reducing component 1)
- MTARC2 (mitochondrial amidoxime reducing component 2)
- MTG1 (mitochondrial ribosome associated GTPase 1)
- MUL1 (mitochondrial E3 ubiquitin protein ligase 1)
- MVK (mevalonate kinase)
- NOS2 (nitric oxide synthase 2)
- PAOX (polyamine oxidase)
- PEX1 (peroxisomal biogenesis factor 1)
- PEX10 (peroxisomal biogenesis factor 10)
- PEX11A (peroxisomal biogenesis factor 11 alpha)
- PEX11B (peroxisomal biogenesis factor 11 beta)
- PEX11G (peroxisomal biogenesis factor 11 gamma)
- PEX12 (peroxisomal biogenesis factor 12)
- PEX13 (peroxisomal biogenesis factor 13)
- PEX14 (peroxisomal biogenesis factor 14)
- PEX16 (peroxisomal biogenesis factor 16)
- PEX19 (peroxisomal biogenesis factor 19)
- PEX3 (peroxisomal biogenesis factor 3)
- PEX5 (peroxisomal biogenesis factor 5)
- PEX6 (peroxisomal biogenesis factor 6)
- PEX7 (peroxisomal biogenesis factor 7)
- PMVK (phosphomevalonate kinase)
- PNPLA8 (patatin like phospholipase domain containing 8)
- PTGR3 (prostaglandin reductase 3)
- PXMP4 (peroxisomal membrane protein 4)
- RIDA (reactive intermediate imine deaminase A)
- SLC25A17 (solute carrier family 25 member 17)
- SLC27A2 (solute carrier family 27 member 2)
- STING1 (stimulator of interferon response cGAMP interactor 1)
- TDRD12 (tudor domain containing 12)
- TMEM135 (transmembrane protein 135)
- TRIM37 (tripartite motif containing 37)
- URAH (urate (hydroxyiso-) hydrolase)
- VIM (vimentin)
- XDH (xanthine dehydrogenase)

Genes annotated directly: located in, IEA | is active in, IBA (14):
MFF ACAA1 LONP2 PIK3C3 PHYH CROT CAT SCP2 EPHX2 HACL1 EHHADH SZT2 ACOX1 UOX

Genes annotated directly: is active in, IBA | located in, IEA (20):
- ACBD5 (acyl-CoA binding domain containing 5)
- ACOX2 (acyl-CoA oxidase 2)
- ACOX3 (acyl-CoA oxidase 3, pristanoyl)
- AGPS (alkylglycerone phosphate synthase)
- AGXT (alanine--glyoxylate aminotransferase)
- BAAT (bile acid-CoA:amino acid N-acyltransferase)
- CRAT (carnitine O-acetyltransferase)
- HAO1 (hydroxyacid oxidase 1)
- HSD17B4 (hydroxysteroid 17-beta dehydrogenase 4)
- IDH1 (isocitrate dehydrogenase (NADP(+)) 1)
- IDI1 (isopentenyl-diphosphate delta isomerase 1)
- LACC1 (laccase domain containing 1)
- NUDT12 (nudix hydrolase 12)
- PECR (peroxisomal trans-2-enoyl-CoA reductase)
- PEX26 (peroxisomal biogenesis factor 26)
- PIPOX (pipecolic acid and sarcosine oxidase)
- PRDX5 (peroxiredoxin 5)
- SOD1 (superoxide dismutase 1)
- TYSND1 (trypsin like peroxisomal matrix peptidase 1)
- URAD (ureidoimidazoline (2-oxo-4-hydroxy-4-carboxy-5-) decarboxylase)

Genes annotated directly: is active in, IBA (5):
- CCDC33 (coiled-coil domain containing 33)
- DHRS4L1 (dehydrogenase/reductase (SDR family) member 4 like 1)
- ACOT6 (acyl-CoA thioesterase 6)
- DHRS4 (dehydrogenase/reductase 4)
- GSTK1 (glutathione S-transferase kappa 1)

Further genes annotated to more specific terms (16):
- SYT7 (synaptotagmin 7)
- NBR1 (NBR1 autophagy cargo receptor)
- PEX5L (peroxisomal biogenesis factor 5 like)
- ATAD1 (ATPase family AAA domain containing 1)
- TMEM35A (transmembrane protein 35A)
- CRYM (crystallin mu)
- PEX2 (peroxisomal biogenesis factor 2)
- RAB8B (RAB8B, member RAS oncogene family)
- HMGCR (3-hydroxy-3-methylglutaryl-CoA reductase)
- MLYCD (malonyl-CoA decarboxylase)
- DAO (D-amino acid oxidase)
- OSGIN1 (oxidative stress induced growth inhibitor 1)
- ATM (ATM serine/threonine kinase)
- PJVK (pejvakin)
- PXMP2 (peroxisomal membrane protein 2)
- ALDH3A2 (aldehyde dehydrogenase 3 family member A2)
